Organism: Homo sapiens
Source: miEAA, miRPathDB GO Biological process mature

microRNAs (1):
- hsa-miR-543

microRNA set: regulation of peroxisome proliferator activated receptor signaling pathway
